Organism: Homo sapiens
Source: Enrichr library Rummagene transcription factors
Set type: gene sets mined from supplementary tables of open-access papers
Resource: https://rummagene.com/

Genes (33):
- BMP2 (bone morphogenetic protein 2)
- BMPR1B (bone morphogenetic protein receptor type 1B)
- CCND1 (cyclin D1)
- CDKN2A (cyclin dependent kinase inhibitor 2A)
- CDKN2B (cyclin dependent kinase inhibitor 2B)
- CEBPD (CCAAT enhancer binding protein delta)
- CIITA (class II major histocompatibility complex transactivator)
- CXCL12 (C-X-C motif chemokine ligand 12)
- DKK1 (dickkopf Wnt signaling pathway inhibitor 1)
- DNMT3A (DNA methyltransferase 3 alpha)
- DNMT3B (DNA methyltransferase 3 beta)
- ESR1 (estrogen receptor 1)
- FOXP1 (forkhead box P1)
- HOXD13 (homeobox D13)
- IFNG (interferon gamma)
- IL13 (interleukin 13)
- IL4 (interleukin 4)
- LEF1 (lymphoid enhancer binding factor 1)
- NANOG (Nanog homeobox)
- NANOGP1 (Nanog homeobox pseudogene 1)
- NANOGP8 (Nanog homeobox retrogene P8)
- PAX3 (paired box 3)
- PGR (progesterone receptor)
- POU5F1 (POU class 5 homeobox 1)
- POU5F1B (POU class 5 homeobox 1B)
- PRKACB (protein kinase cAMP-activated catalytic subunit beta)
- PTEN (phosphatase and tensin homolog)
- RASSF1 (Ras association domain family member 1)
- RUNX3 (RUNX family transcription factor 3)
- SFN (stratifin)
- TP53 (tumor protein p53)
- TP73 (tumor protein p73)
- WNT3A (Wnt family member 3A)

Gene list: PMC3488236-supp Gks789 nar-02597-c-2011-File013.pdf-44-DNMT1 1 DNMT1
Study: PMC3488236
